Bardet-Biedl syndrome 2
Mus musculus, Rat Genome Database disease ontology annotations

A Bardet-Biedl syndrome that has material basis in homozygous or compound heterozygous mutations in the BBS2 gene on chromosome 16q13.

Identifier: DOID:0110124
Synonyms: BARDET-BIEDL SYNDROME TYPE 2; BBS2; BBS2-RELATED CILIOPATHY
Parent terms: is a Bardet-Biedl syndrome
Child terms with annotated genes: Bardet-Biedl Syndrome 2/6, Digenic (2); Bardet-Biedl Syndrome 1/2, Digenic (1)
Evidence codes: IAGP association of genotype and phenotype; ISO sequence orthology

Genes annotated directly (2):
- F8 (coagulation factor VIII): ISO from ClinVar
- Bbs2 (Bardet-Biedl syndrome 2): IAGP from MouseDO; ISO from CTD; ISO from OMIM; 1 more

Further genes annotated to more specific terms (1):
- Mkks (McKusick-Kaufman syndrome)
